Gene list: DMTF1 human tf ARCHS4 coexpression
Species: Homo sapiens
Database: Enrichr library ARCHS4 TFs Coexp
Set type: genes whose expression correlates most with the named gene across public RNA-seq samples
Resource: http://amp.pharm.mssm.edu/archs4

Genes (299):
ABCB1, AC005189.6, AC024560.3, AC069282.6, AC090094.1, AC092881.1, ADAM32, AHSA2P, AKAP13, AKAP9, AKR1B15, ALG10B, ALG13, AMD1P3, ANKRD10, ANKRD36, ANKRD36C, ANKRD44, AP000347.2, AP000769.1, APC, APOL4, ARHGAP11B, ARHGAP15, ARID1B,
ARID2, ASB3, ASLP1, ASPH, ASTE1, ASTN2, ATF7, ATF7IP, ATM, ATP9B, B4GALNT2, BAZ2B, BCL2, BDP1, BICD1, BIRC6, BLOC1S6, BLTP1, BPTF, BRWD1, BTAF1, CARD8, CCDC14, CCDC144A, CCDC169,
CCDC179, CCDC191, CCDC200, CCNT2, CELF2, CEP350, CEP83, CFAP69, CFLAR, CGGBP1, CHD1, CHD2, CHD7, CHD8, CHD9, CLK1, CLN5, CNTRL, CPLANE1, CPSF6, CREB5, CREBZF, CRLF3, CROT, CYB5R4,
CYP46A1, CYP4F35P, CYSLTR2, DAAM1, DBF4, DCP2, DDHD1, DDX17, DDX3Y, DDX5, DENND4A, DNAJC10, DNAJC16, DNHD1, DPY19L2P1, DSTYK, DYNAP, EPPIN, ERVW-1, ETNK1, FAM228B, FAM241A, FBXO15, FCRL5, FER,
FNBP4, FNTA, FRK, FRYL, FUBP1, GOLGA2P5, GOLGA8A, GOLGA8B, GPATCH2L, GPBP1, HAPSTR1, HEATR5B, HELB, HELZ, HERC1, HERC2P9, HLA-L, HP1BP3, HYCC2, IFT80, IGFL4, IL1RAP, INTS6, INTU, IRAG2,
JMJD1C, KANSL1, KANSL1L, KCNV1, KDM5A, KDM5D, KIAA1328, KMT2A, KMT2C, KMT2E, KRABD2, LCOR, LDHAL6CP, LHFPL5, LNPEP, LPIN1, LRRC37A2, LUC7L, MACF1, MAP3K1, MBD5, MCTP2, MDM4, MED23, MIPOL1,
MKLN1, MLLT10, MORC4, MRE11, MYCBP2, MYSM1, N4BP2L2, NIPBL, NOPCHAP1, NPIPB5, NR2C2, NSUN5P1, ODF2L, OGA, OGT, PAN3, PARP15, PAXBP1, PCF11, PCMTD2, PCNPP5, PDE7A, PGDP1, PHC3, PHIP,
PIKFYVE, PKN2, PNISR, POGZ, POLR2J3, POU5F2, PPIP5K2, PRKD3, PSTK, PTPN4, PUM2, PUS7L, RAB2B, RALGAPA1, RANBP17, RBM26, RBM39, RBM5, RBM6, REDIC1, RESF1, REV3L, RGPD5, RGS17P1, RIC1,
RICTOR, RIF1, RIMKLB, RNPC3, RP1-76C18.1, RP11-1023L17.1, RP11-1070B7.3, RP11-124L9.2, RP11-236F9.2, RP11-255H23.2, RP11-369G6.2, RP11-453N18.1, RP11-56M3.1, RP11-646I6.3, RP11-749H20.3, RP4-603I14.3, RPAP2, RRN3P1, RYR3, S100PBP, SCAF11, SCAF8, SECISBP2, SECISBP2L, SENP6,
SEPTIN2, SETD5, SF3B1, SHPRH, SLC25A40, SLFN12L, SMG1, SMG1P1, SMG1P3, SMG1P5, SPATA6L, SPG11, SRSF10, SRSF5, SS18, STK4, STX7, SULT1C5P, SYNE2, SZT2, TARBP1, TBCK, TBL1XR1, TCAF2, TCF4,
TIA1, TIGD1, TMEM17, TMEM243, TNKS, TNRC6B, TP53BP1, TPH2, TRAV39, TRDMT1, TRIM52, TSNAXIP1, TTF2, TUT4, UBE2FP1, UBN2, UBR5, USP24, USP33, USP34, USP4, VPS13A, VPS13B, VPS13C, YEATS2,
ZBTB37, ZC3H11A, ZFC3H1, ZFR, ZMYND11, ZNF101, ZNF207, ZNF211, ZNF280D, ZNF37A, ZNF37BP, ZNF451, ZNF471, ZNF480, ZNF527, ZNF562, ZNF621, ZNF626, ZNF680, ZNF736, ZNF780A, ZNF814, ZRANB2, ZSCAN30
